uroporphyrinogen decarboxylase activity
Dictyostelium discoideum, Gene Ontology annotations

Catalysis of the reaction: uroporphyrinogen-III = coproporphyrinogen + 4 CO2.

Identifier: GO:0004853
Parent terms: is a carboxy-lyase activity
Aspect: molecular function
Evidence codes: IBA biological aspect of ancestor; IEA electronic annotation; ISS sequence or structural similarity

Genes annotated directly (1):
- hemE (uroporphyrinogen decarboxylase): enables, IEA; ISS; IBA
